Corneal keratic precipitates
Homo sapiens, Human Phenotype Ontology gene annotations

An inflammatory cellular deposit deposited on the corneal endothelium and visible as spots on the cornea.

Identifier: HP:0025341
Parent terms: is a Abnormal corneal endothelium morphology

Genes with this phenotype in their diseases (3):
- FAS (Fas cell surface death receptor): Vogt-Koyanagi-Harada disease (ORPHA:3437, occasional)
- HLA-DRB1 (major histocompatibility complex, class II, DR beta 1): Vogt-Koyanagi-Harada disease (ORPHA:3437, occasional)
- PTPN22 (protein tyrosine phosphatase non-receptor type 22): Vogt-Koyanagi-Harada disease (ORPHA:3437, occasional)
